carbon utilization
Saccharomyces cerevisiae S288C, Gene Ontology annotations

A series of processes that forms an integrated mechanism by which a cell or an organism detects the depletion of primary carbon sources and then activates genes to scavenge the last traces of the primary carbon source and to transport and metabolize alternative carbon sources such as carbon dioxide or carbonic acid. The utilization process begins when the cell or organism detects carbon levels, includes the activation of genes whose products detect, transport or metabolize carbon-containing substances, and ends when carbon is incorporated into the cell or organism's metabolism.

Identifier: GO:0015976
Synonyms: carbon utilization by utilization of organic compounds; heterotrophy
Parent terms: is a response to nutrient levels
Aspect: biological process
Evidence codes: IEA electronic annotation; IMP mutant phenotype

Genes annotated directly (3):
- NCE103 (carbonate dehydratase NCE103): involved in, IEA
- SDH7 (Sdh7p): involved in, IMP PMID:8878673
- ATH1 (alpha,alpha-trehalase ATH1): involved in, IMP PMID:19703229; IEA
